GO term: epidermal growth factor receptor binding
Species: Danio rerio
Database: Gene Ontology annotations
Description: Binding to an epidermal growth factor receptor.
Identifier: GO:0005154
Synonyms: EGF receptor binding; EGFR binding; TGF-alpha receptor binding; TGFalpha receptor binding; transforming growth factor alpha receptor binding
Parent terms: is a growth factor receptor binding
Aspect: molecular function
Evidence codes: IBA biological aspect of ancestor

Genes annotated directly: enables, IBA (7):
- si:ch73-383l1.1 (si:ch73-383l1.1)
- tgfa (transforming growth factor, alpha)
- epgn (epithelial mitogen homolog (mouse))
- lingo1b (leucine rich repeat and Ig domain containing 1b)
- btc (betacellulin, epidermal growth factor family member)
- grapb (GRB2 related adaptor protein b)
- sla1b (Src like adaptor 1b)
